GO term: chromosomal 5-methylcytosine DNA demethylation pathway
Species: Arabidopsis thaliana
Database: Gene Ontology annotations
Description: A process that chemically modifies 5-methylcytosine (5meC) to make it a substrate for the base excision repair pathway, which then restores the unmodified cytosine.
Identifier: GO:0141166
Parent terms: is a DNA metabolic process
Child terms with annotated genes: chromosomal 5-methylcytosine DNA demethylation, direct 5-methylcytosine excision pathway (4)
Aspect: biological process
Evidence codes: IEA electronic annotation

Genes annotated directly: involved in, IEA (5):
AT4G04957, DME, DML1, DML2, DML3
